Organism: Rattus norvegicus
Source: Gene Ontology annotations
Aspect: biological process
Evidence codes: ISO sequence orthology; ISS sequence or structural similarity

Genes annotated directly (3):
- Nr1d1 (nuclear receptor subfamily 1, group D, member 1): involved in, ISS; ISO
- Trem2 (triggering receptor expressed on myeloid cells 2): involved in, ISO
- Ldlr (low density lipoprotein receptor): involved in, ISO

GO term: negative regulation of astrocyte activation
Any process that decreases the frequency, rate or extent of astrocyte activation.
Identifier: GO:0061889
Parent terms: is a negative regulation of astrocyte differentiation; is a negative regulation of cell activation; is a regulation of astrocyte activation; is a negative regulation of neuroinflammatory response
Regulates: negatively regulates astrocyte activation
